Organism: Caenorhabditis elegans
Source: WormEnrichr library GO Molecular Function AutoRIF
Set type: genes linked to the term through PubMed papers that mention both

Genes (90):
- ace-1 (Acetylcholinesterase 1)
- ace-2 (Carboxylic ester hydrolase)
- acr-11 (AcetylCholine Receptor)
- acr-14 (AcetylCholine Receptor)
- acr-16 (Acetylcholine receptor subunit alpha-type acr-16)
- acr-2 (Acetylcholine receptor subunit beta-type acr-2)
- acr-20 (AcetylCholine Receptor)
- acr-21 (AcetylCholine Receptor)
- acr-6 (AcetylCholine Receptor)
- acr-7 (Acetylcholine receptor subunit alpha-type acr-7)
- alfa-1 (ALS/FTD Associated gene homolog)
- apx-1 (Anterior pharynx in excess protein 1;Delta-like protein;EGF-like domain-containing protein)
- avr-14 (Ig-like domain-containing protein;Neurotransmitter-gated ion-channel ligand-binding domain-containing protein)
- avr-15 (Ig-like domain-containing protein;Neurotransmitter-gated ion-channel transmembrane domain-containing protein)
- bus-8
- cav-1 (Caveolin;Caveolin-1)
- cbs-2 (Putative cystathionine beta-synthase cbs-2)
- che-3 (Cytoplasmic dynein 2 heavy chain 1)
- ckk-1 (Calcium/calmodulin-dependent protein kinase kinase)
- cmk-1 (Calcium/calmodulin-dependent protein kinase type 1)
- crh-1 (CREB homolog crh-1)
- ctl-3 (Catalase)
- daf-16 (Forkhead box protein O)
- daf-6 (SSD domain-containing protein)
- del-3 (DEgenerin Like)
- del-7 (Acid-sensing ion channel 1-like)
- dnj-17 (DnaJ homolog subfamily C member 21)
- dop-3 (Dopamine receptor 3)
- dop-4 (Dopamine receptor 4)
- eat-4 (Major facilitator superfamily (MFS) profile domain-containing protein;putative vesicular glutamate transporter eat-4)
- egl-19 (Voltage-dependent L-type calcium channel subunit alpha)
- egl-8 (1-phosphatidylinositol 4,5-bisphosphate phosphodiesterase;1-phosphatidylinositol 4,5-bisphosphate phosphodiesterase beta egl-8;Phosphoinositide phospholipase C)
- F44E2.3 (uncharacterized protein)
- F46C5.9 (WD_REPEATS_REGION domain-containing protein)
- glc-1 (Glutamate-gated chloride channel alpha)
- glc-2 (Glutamate-gated chloride channel subunit beta)
- glr-1 (Glutamate receptor 1)
- goa-1 (Guanine nucleotide-binding protein G(o) subunit alpha)
- gpa-3 (Guanine nucleotide-binding protein alpha-3 subunit)
- gpa-7 (Guanine nucleotide-binding protein alpha-7 subunit)
- grk-2 (G protein-coupled receptor kinase 2)
- gtl-1 (TRPM SLOG domain-containing protein)
- hlh-14 (Helix-loop-helix protein 14)
- hsp-16.2 (Heat shock protein hsp-16.2;SHSP domain-containing protein)
- hsp-70 (Heat shock protein 70)
- igdb-2 (Ig-like and fibronectin type-III domain-containing protein 2)
- ipp-5 (inositol-polyphosphate 5-phosphatase;putative type I inositol 1,4,5-trisphosphate 5-phosphatase)
- kgb-1 (GLH-binding kinase 1)
- kvs-1 (BTB domain-containing protein)
- lag-2 (Protein lag-2)
- lev-1 (Acetylcholine receptor subunit beta-type lev-1)
- lev-8 (AcetylCholine Receptor)
- lgc-34 (Neurotransmitter-gated ion-channel ligand-binding domain-containing protein)
- lgc-35 (Gamma-aminobutyric acid receptor subunit beta)
- lgc-53 (Neur_chan_memb domain-containing protein)
- lin-12 (lin-12/Notch intracellular domain)
- lit-1 (Serine/threonine kinase NLK)
- mec-10 (Degenerin mec-10)
- mec-19 (uncharacterized protein)
- mec-4 (Degenerin mec-4)
- mec-6 (Mechanosensory abnormality protein 6)
- mod-5 (Transporter)
- nca-2 (Ion transport domain-containing protein)
- npr-9 (Galanin-like G-protein coupled receptor npr-9)
- ocr-4 (Ion transport domain-containing protein)
- osm-9 (Ion transport domain-containing protein)
- poml-1 (PON (paraoxonase) and MEC-6 Like)
- ric-3 (Resistance to inhibitors of cholinesterase protein 3)
- sax-1 (Serine/threonine-protein kinase sax-1)
- slo-2 (RCK N-terminal domain-containing protein)
- snx-1 (PX domain-containing protein)
- str-2 (Serpentine receptor class r-10)
- swip-10 (Metallo-beta-lactamase domain-containing protein 1)
- tax-2 (Cyclic nucleotide-binding domain-containing protein)
- tax-6 (Serine/threonine-protein phosphatase 2B catalytic subunit)
- trpa-1 (Ion transport domain-containing protein;Transient receptor potential cation channel subfamily A member 1 homolog)
- twk-7 (TWiK family of potassium channels protein 7)
- unc-2 (Voltage-dependent calcium channel type A subunit alpha-1)
- unc-25 (Glutamate decarboxylase;Glutamate decarboxylase 1)
- unc-29 (Acetylcholine receptor subunit beta-type unc-29)
- unc-3 (Transcription factor unc-3)
- unc-38 (Acetylcholine receptor subunit alpha-type unc-38)
- unc-43 (Calcium/calmodulin-dependent protein kinase II association-domain domain-containing protein;Calcium/calmodulin-dependent protein kinase type II)
- unc-49 (Gamma-aminobutyric acid receptor subunit beta;Neur_chan_memb domain-containing protein;Neurotransmitter-gated ion-channel ligand-binding domain-containing protein;Neurotransmitter-gated ion-channel transmembrane domain-containing protein;uncharacterized protein)
- unc-50 (Protein unc-50)
- unc-55 (Nuclear hormone receptor unc-55)
- unc-63 (Acetylcholine receptor subunit alpha-type unc-63)
- unc-68 (Ryanodine receptor)
- unc-77 (Sodium leak channel NALCN)
- unc-8 (Degenerin unc-8)

Gene list: ion channel activity (GO:0005216)
